positive regulation of cell growth involved in cardiac muscle cell development (GO:0061051)
Homo sapiens, miEAA, GO Annotations indirect mature

microRNAs (168):
hsa-let-7a-5p, hsa-let-7b-5p, hsa-let-7c-5p, hsa-let-7d-5p, hsa-let-7e-5p, hsa-let-7f-5p, hsa-let-7g-5p, hsa-let-7i-5p, hsa-miR-1-3p, hsa-miR-10a-3p, hsa-miR-124-3p, hsa-miR-1257, hsa-miR-125a-5p, hsa-miR-1273h-5p, hsa-miR-1276, hsa-miR-1277-5p, hsa-miR-1279, hsa-miR-128-3p, hsa-miR-129-5p, hsa-miR-1294, hsa-miR-1298-5p, hsa-miR-1303, hsa-miR-1305, hsa-miR-130a-3p, hsa-miR-130b-3p,
hsa-miR-130b-5p, hsa-miR-133a-3p, hsa-miR-149-3p, hsa-miR-155-5p, hsa-miR-18b-5p, hsa-miR-190a-3p, hsa-miR-190a-5p, hsa-miR-190b-5p, hsa-miR-193b-5p, hsa-miR-197-3p, hsa-miR-199a-3p, hsa-miR-199a-5p, hsa-miR-19a-5p, hsa-miR-19b-1-5p, hsa-miR-19b-2-5p, hsa-miR-202-3p, hsa-miR-211-3p, hsa-miR-214-5p, hsa-miR-223-5p, hsa-miR-24-3p, hsa-miR-26a-5p, hsa-miR-26b-5p, hsa-miR-27a-3p, hsa-miR-28-5p, hsa-miR-297,
hsa-miR-299-3p, hsa-miR-29a-3p, hsa-miR-301a-3p, hsa-miR-301b-3p, hsa-miR-302a-5p, hsa-miR-3065-5p, hsa-miR-30b-3p, hsa-miR-30c-1-3p, hsa-miR-30c-2-3p, hsa-miR-3122, hsa-miR-3187-3p, hsa-miR-3197, hsa-miR-33a-5p, hsa-miR-33b-5p, hsa-miR-3529-5p, hsa-miR-3666, hsa-miR-3680-3p, hsa-miR-3689a-3p, hsa-miR-3689b-3p, hsa-miR-3689c, hsa-miR-3689d, hsa-miR-377-5p, hsa-miR-379-5p, hsa-miR-3913-5p, hsa-miR-3927-3p,
hsa-miR-3929, hsa-miR-411-5p, hsa-miR-421, hsa-miR-4273, hsa-miR-4284, hsa-miR-4295, hsa-miR-4311, hsa-miR-4328, hsa-miR-433-3p, hsa-miR-4435, hsa-miR-4458, hsa-miR-4478, hsa-miR-4500, hsa-miR-450a-1-3p, hsa-miR-450b-5p, hsa-miR-454-3p, hsa-miR-455-3p, hsa-miR-4649-3p, hsa-miR-4662a-3p, hsa-miR-4687-3p, hsa-miR-4695-3p, hsa-miR-4701-5p, hsa-miR-4710, hsa-miR-4711-3p, hsa-miR-4716-5p,
hsa-miR-4727-5p, hsa-miR-4728-5p, hsa-miR-4753-3p, hsa-miR-4755-3p, hsa-miR-4769-3p, hsa-miR-4781-3p, hsa-miR-483-3p, hsa-miR-483-5p, hsa-miR-485-5p, hsa-miR-5001-3p, hsa-miR-5011-5p, hsa-miR-505-3p, hsa-miR-507, hsa-miR-520d-5p, hsa-miR-524-5p, hsa-miR-539-5p, hsa-miR-548s, hsa-miR-557, hsa-miR-567, hsa-miR-574-5p, hsa-miR-576-5p, hsa-miR-583, hsa-miR-588, hsa-miR-603, hsa-miR-6074,
hsa-miR-6086, hsa-miR-6134, hsa-miR-648, hsa-miR-6499-3p, hsa-miR-6513-5p, hsa-miR-6514-3p, hsa-miR-6516-5p, hsa-miR-664a-3p, hsa-miR-665, hsa-miR-670-3p, hsa-miR-6738-3p, hsa-miR-6739-3p, hsa-miR-6765-5p, hsa-miR-6771-3p, hsa-miR-6779-5p, hsa-miR-6780a-5p, hsa-miR-6785-5p, hsa-miR-6788-5p, hsa-miR-6799-5p, hsa-miR-6800-5p, hsa-miR-6811-3p, hsa-miR-6817-5p, hsa-miR-6831-5p, hsa-miR-6832-5p, hsa-miR-6840-3p,
hsa-miR-6847-3p, hsa-miR-6851-5p, hsa-miR-6867-5p, hsa-miR-6880-5p, hsa-miR-6883-5p, hsa-miR-6884-5p, hsa-miR-7106-5p, hsa-miR-7154-5p, hsa-miR-7156-5p, hsa-miR-7159-5p, hsa-miR-7160-5p, hsa-miR-759, hsa-miR-7847-3p, hsa-miR-7974, hsa-miR-7977, hsa-miR-8060, hsa-miR-887-5p, hsa-miR-98-5p
